# auxotrophy (L-histidinol)

Organism: Saccharomyces cerevisiae S288C
Source: Saccharomyces Genome Database phenotype annotations

Genes whose perturbation gives this phenotype (1):
- HOL1 (Hol1p): null, classical genetics PMID:2405251

Parent terms: is a auxotrophy
